Organism: Danio rerio
Source: Gene Ontology annotations
Aspect: biological process
Evidence codes: IBA biological aspect of ancestor

Genes annotated directly (2):
- prcp (prolylcarboxypeptidase (angiotensinase C)): involved in, IBA
- hpse (heparanase): involved in, IBA

GO term: angiogenesis involved in wound healing
Blood vessel formation when new vessels emerge from the proliferation of pre-existing blood vessels and contribute to the series of events that restore integrity to a damaged tissue, following an injury.
Identifier: GO:0060055
Parent terms: is a angiogenesis; part of wound healing
